Organism: Mus musculus
Source: CellMarker 2.0
Tissue: Blood
Condition: normal

Marker genes (2):
- CD8: experiment (PMID 30357309)
- Cd3e (CD3 antigen, epsilon polypeptide): reported as CD3; experiment (PMID 30357309)

Cell type: Cytotoxic T cell, Blood
Cell Ontology: CL:0000910
Papers: Pharmacological inhibition of the NLRP3 inflammasome reduces blood pressure, renal damage, and dysfunction in salt-sensitive hypertension. Cardiovascular research 2019 (PMID 30357309)
